Relations of Homo sapiens SUCNR1 in MSigDB transcription factor motif sets, through Pathway Commons

SUCNR1 has its expression controlled by ETS1; HNF1A; LEF1; PITX2; POU2F1; POU6F1.